microRNA set: UCACAUU
Species: Homo sapiens
Database: miEAA, miRBase Seed family mature

microRNAs (3):
- hsa-miR-23a-3p
- hsa-miR-23c
- hsa-miR-23b-3p
